Organism: Arabidopsis thaliana
Source: Gene Ontology annotations
Aspect: molecular function
Evidence codes: EXP inferred from experiment; IBA biological aspect of ancestor; IDA direct assay; IEA electronic annotation; ISS sequence or structural similarity; TAS traceable author statement

Genes annotated directly (14):
- AT3G43670 (Copper amine oxidase family protein): enables, IEA; ISS; IBA
- AT1G31690 (Copper amine oxidase family protein): enables, EXP PMID:28383668; IEA; IBA
- AT4G12290 (Copper amine oxidase family protein): enables, IEA
- AT4G12280 (copper amine oxidase family protein): enables, IEA
- CuAO1 (Copper amine oxidase family protein): enables, EXP PMID:23915037; IEA; IBA
- AO1: enables, IDA PMID:9681017; IEA; IBA
- CKX3 (cytokinin oxidase 3): enables, IDA PMID:11154345
- CKX4 (cytokinin oxidase 4): enables, TAS PMID:11154345
- CKX2 (cytokinin oxidase 2): enables, IDA PMID:11154286
- AT4G12270 (Copper amine oxidase family protein): enables, IEA; IBA
- At1g31672: enables, IEA; ISS; IBA
- AT2G42490 (Copper amine oxidase family protein): enables, EXP PMID:23915037; EXP PMID:24287136; IEA; IBA
- AT1G31710 (Copper amine oxidase family protein): enables, EXP PMID:23915037; IEA; IBA
- AT1G31490 (HXXXD-type acyl-transferase family protein): enables, IEA

Further genes annotated to more specific terms (1):
AO

GO term: primary methylamine oxidase activity
Catalysis of the reaction: a primary methyl amine + H2O + O2 = an aldehyde + H2O2 + NH4+.
Identifier: GO:0008131
Synonyms: primary-amine:oxygen oxidoreductase (deaminating) activity
Parent terms: is a monoamine oxidase activity
Child terms with annotated genes: L-amino-acid oxidase activity (1)
